response to unfolded protein (GO:0006986)
Caenorhabditis elegans, WormEnrichr library GO Biological Process GeneRIF Predicted zscore

Set type: genes predicted for the term from their co-expression with genes already linked to it

Genes (200):
ceh-18, kcc-2, fbxl-4, klp-4, daf-4, nep-11, gei-1, acy-3, myrf-1, rbf-1, ncs-2, shn-1, nlp-14, sem-4, rhgf-1, nrx-1, eef-1A.2, klc-2, xbx-5, kin-2, kin-29, ncx-2, spv-1, dep-1, nhr-14,
unc-2, cpna-5, unc-103, ilcr-1, unc-82, kpc-1, dpf-1, nep-21, dapk-1, ifp-1, madf-9, lin-18, F21D12.3, B0198.3, unc-73, syg-1, T21B6.3, nhl-1, mlk-1, lin-14, mrp-1, mef-2, lev-10, Y64G10A.7, inx-13,
F28C1.3, egl-15, mpz-1, apa-2, Y43E12A.2, shl-1, tent-5, oac-46, rig-6, zfh-2, rig-3, K05F1.6, gpcp-1, hif-1, ampd-1, unc-79, dyc-1, T13H5.1, sup-37, T23F2.2, atgp-1, vab-19, hda-4, unc-36, nkb-1,
H10E21.5, nlg-1, kvs-5, maph-1.1, F07A11.4, tpa-1, C26D10.6, pat-4, asb-2, let-756, lgc-39, pitp-1, egl-19, haf-4, inx-1, tmc-1, lin-59, pat-12, madd-2, hir-1, cdh-1, F43B10.1, tax-6, tmem-24, eps-8,
exc-7, T04B8.5, F32B5.6, zoo-1, dmsr-1, jph-1, snf-3, plc-1, ptp-1, slo-1, inx-5, soc-2, unc-104, rpy-1, F14B8.5, egl-8, fdgt-1, daf-5, cor-1, pes-7, DH11.5, blmp-1, T12A7.2, Y54F10AM.8, camt-1,
pde-1, T28D6.4, aat-5, kin-1, pdfr-1, vha-20, unc-13, lec-3, bam-2, nep-2, F45D3.2, egl-44, gbb-2, sma-9, nhr-1, pan-1, ZK470.2, lin-2, F46G10.2, K02A6.3, aldo-1, unc-9, unc-44, R07E3.1, mca-3,
sdha-1, F09B12.3, unc-18, exp-2, dnbp-1, pde-6, frm-3, unc-10, saeg-1, ncr-1, H11E01.3, deb-1, ZC190.4, unc-49, tub-2, slo-2, itx-1, ptp-3, tom-1, pde-4, ifb-2, abts-3, lgc-50, bar-1, unc-14,
unc-83, tps-1, wdr-62, C34F6.10, nhr-45, srr-4, qui-1, pat-2, gbb-1, got-1.2, hlb-1, lim-9, rskn-2, mgl-2, aex-3, dgk-1, ace-2, unc-43, dre-1, gfrl-1, dlk-1, unc-53, F32B5.7, egl-10, exc-5
